# GTPase binding

Organism: Drosophila melanogaster
Source: Gene Ontology annotations
Aspect: molecular function
Evidence codes: IPI physical interaction; ISS sequence or structural similarity

Binding to a GTPase, any enzyme that catalyzes the hydrolysis of GTP.

Genes annotated directly (6):
- Frl (Formin-like): enables, IPI with Rac1 PMID:26801180
- GAPsec (GTPase activating protein, SECIS-dependent read-through): enables, IPI with eEFSec PMID:18772345
- Rok (Rho kinase): enables, IPI with Rho1 PMID:11301004
- Vps8 (Vacuolar protein sorting 8): enables, ISS PMID:23351085
- wash (washout): enables, IPI with Rho1 PMID:19633175
- Whamy (WHAMM and JMY related): enables, IPI with Cdc42 PMID:19633175

Further genes annotated to more specific terms (113):
Actn3 Als2 Apl Arts Atg6 BicD btsz ca cdm CG1116 CG31064 CG32066 CG32485 CG43737 CG4645 CG6607 CG8219 CG8578 CG9135 CG9590 cno Crag Cse1 Cyfip DAAM
dia ebo Ehbp1 ema emb Evi5 Fife Fs(2)Ket GAPcenA Gapvd1 garz Gas8 GCC185 GCC88 GEFmeso Gga Git GM130 Gmap Golgin104 Golgin245 Golgin84 Golgin97 hook IKKepsilon
Impbeta11 Ipo9 Lrrk Magi mbc mbt MICAL-like msk mwh Ntf-2 Ntf-2r Pak Pak3 pbl PDZ-GEF Pi3K68D Pkn Plekhm1 plx pns prd1 Rab3-GAP Rab3GAP1 Rabex-5 RacGAP84C
Ranbp16 Ranbp21 RanBPM RanGAP rau Rbpn-5 Rbsn-5 Rgl RhoGAP18B RhoGAP68F Rich Rilpl Rim Rip11 Rlip rod Rph sau Sbf Sec15 Sec5 Sec71 spartin Spec2 spg
spri tamo Tbc1d15-17 TBC1D5 Tmf Tnpo Tnpo-SR Vps35 Vps39 Vps52 Vrp1 WASp Zw10

Identifier: GO:0051020
Parent terms: is a enzyme binding
Child terms with annotated genes: small GTPase binding (116)
